Organism: Homo sapiens
Source: Enrichr library ENCODE TF ChIP-seq 2015
Set type: target genes near binding peaks of a transcription factor in ChIP experiments
Resource: http://genome.ucsc.edu/ENCODE/downloads.html

Genes (1459):
AAGAB, ABCC4, ABCD3, ABCF3, ABHD11, ABHD12, ABHD13, ABHD17B, ABRAXAS2, ABT1, ACAA1, ACOT7, ACP2, ACTN4, ACTR6, ADGRG5, ADH5, ADIPOR2, ADPRM, ADSL, AFF4, AGPS, AIMP2, ALAD, ALG10B,
ALG11, ALG14, ALKBH1, ALKBH2, ALKBH3, AMACR, ANAPC1, ANAPC11, ANAPC16, ANAPC4, ANGEL1, ANGPTL6, ANK2, ANKFY1, ANKRD17, ANKRD34A, ANKRD54, AOPEP, AP1B1, AP1M1, AP3B1, AP3M1, AP5S1, APBB3, APOOL,
APTX, AREL1, ARFGEF1, ARHGAP24, ARHGDIB, ARHGEF39, ARK2C, ARL14EP, ARL2, ARL2-SNX15, ARL6IP1, ARL6IP5, ARMC1, ARMC5, ARNT, ARPC1A, ARSK, ASB1, ASB13, ASCC2, ASCC3, ASH2L, ATAD1, ATF7IP, ATG16L1,
ATG4B, ATG4C, ATOX1, ATP1A1-AS1, ATP2C1, ATP5F1E, ATP5IF1, ATP5MC1, ATP6AP1, ATP6V0A1, ATP6V1C1, ATP6V1D, ATP6V1H, ATPAF1, ATR, ATRIP, ATRN, B4GALT4, BABAM2, BAMBI, BASP1, BBS1, BBS2, BBS4, BCKDHB,
BET1, BIRC2, BLM, BLTP3A, BMS1P4, BOLA3, BOLA3-DT, BPGM, BPNT1, BRD8, BRF2, BSDC1, BTF3, BUD23, C11orf58, C11orf65, C11orf71, C16orf95, C18ORF21, C19orf25, C1D, C1GALT1C1, C1orf162, C2orf68, C3AR1,
C3orf38, C5AR2, C5orf34, C5orf63, C7orf25, C8orf82, C9orf40, CAHM, CALU, CAMP, CAND1, CAPN7, CARD8-AS1, CASC3, CASP2, CASP6, CATSPERE, CBFA2T3, CBLL1, CCDC138, CCDC169, CCDC169-SOHLH2, CCDC174, CCDC180, CCDC6,
CCDC62, CCDC7, CCNK, CCNT2, CCT3, CCT6A, CCT6A2P, CCT6A3P, CCT6B, CCZ1, CDAN1, CDC123, CDC26, CDC42SE2, CDC6, CDC7, CDC73, CDIP1, CDK11A, CDK11B, CDK5RAP1, CDK5RAP3, CDKL3, CDKN2AIP, CEACAM21,
CEBPZ, CENPK, CENPL, CENPO, CEP170, CEP20, CEP290, CEP57L1, CES2, CETN3, CFAP20, CFAP68, CHAF1B, CHCHD1, CHD2, CHD8, CHI3L1, CHMP2B, CIAO1, CIAO2B, CIAO3, CLIC4, CLK2, CLNS1A, CMC1,
CNDP2, CNOT1, CNOT11, COA1, COA4, COA6, COA7, COMMD1, COMMD2, COMMD4, COMMD6, COPS6, COPS7B, COPS9, COQ10B, COQ5, COX10, COX11, COX6B1, COX7A2, COXFA4, CPA3, CPAP, CPNE2, CPSF2,
CPSF4, CPSF7, CRBN, CREBL2, CRK, CRLS1, CSF2RA, CSNK1G3, CSTA, CTDSPL2, CTNNB1, CTNNBL1, CTR9, CTSG, CTSW, CUX1, CWC15, CWC22, CWC25, CWF19L1, CWF19L2, CXCR3, CXorf38, CYB5B, CYB5R5,
CYCS, CYP51A1, CYRIB, DAPP1, DARS2, DCAF12, DCAKD, DCP1A, DCP2, DCPH1, DCTN5, DCUN1D1, DDB2, DDX19A, DDX19B, DDX20, DDX21, DDX23, DDX39A, DDX41, DDX46, DDX49, DDX59, DECR2, DENND10,
DENND10P1, DEPDC1B, DEPDC4, DESI1, DGAT1, DHDDS, DHODH, DHRS11, DHTKD1, DHX30, DHX58, DHX8, DIAPH3, DIMT1, DIS3L2, DLST, DMAC2, DNA2, DNAJA2, DNAJC1, DNAJC10, DNAJC13, DNAJC24, DNAJC25, DNAJC25-GNG10,
DNASE2, DOK2, DPH1, DPP7, DPY19L4, DRG1, DRG2, DROSHA, DTWD1, DTYMK, DUS4L, DUSP5, DVL2, DYNC2I1, DYNC2I2, DZIP3, EBP, EBPL, ECD, EDEM1, EDRF1, EEF1AKMT2, EFCAB14, EIF2AK2, EIF2AK4,
EIF2B1, EIF3A, EIF3E, EIF3H, EIF3J, EIF4EBP2, EIF5A, EIPR1, ELL3, ELMOD3, ELP4, EMC3, EMC4, EME1, EMP3, ENY2, EPG5, EPN1, EPS15, ERCC1, ERCC3, ERCC6L2, ERCC8, ERN1, ESCO2,
ESF1, ETF1, EXD2, EXO1, EXOC2, EXOC3, EXOC3-AS1, EXOSC9, EZR, F2RL3, FAF2, FAHD2A, FAM111A, FAM149B1, FAM168B, FAM218A, FAM32A, FAM47E, FAM86C1P, FAM8A1, FAN1, FANCI, FASTKD4, FASTKD5, FBF1,
FBL, FBXL9P, FBXO34, FBXO42, FBXO46, FBXW11, FBXW8, FCER1G, FCF1, FCN1, FDX1, FEM1A, FGF14-IT1, FKBP14, FLAD1, FLJ37035, FLT3, FMC1, FNBP4, FNTA, FOXRED1, FOXRED2, FPGT, FPGT-TNNI3K, FRS2,
FRY, FSAF1, FUNDC2P2, FUT2BP, FYRD1, FZD1, G2E3, GABPB1-IT1, GAK, GALNT6, GAN, GAPVD1, GART, GATB, GATC, GATD3, GBA1, GDI2, GEMIN2, GEMIN7, GEN1, GFUS, GGA2, GINS1, GINS2,
GLG1, GLMN, GLOD4, GLYCTK, GMCL1, GNB4, GNL3, GNPAT, GNPTG, GOLGA3, GOLGA5, GOLGB1, GOLPH3, GOLT1B, GON7, GOPC, GORAB, GOSR1, GOSR2, GPALPP1, GPAM, GPATCH2L, GPATCH8, GPBP1, GPN3,
GPR132, GPR180, GRHPR, GSTCD, GTF2A1, GTF2A2, GTF2B, GTF2H3, GTF3C3, GTF3C4, GTPBP4, GTSF1, GUK1, GXYLT1, H2BC11, H4C8, H6PD, HARS1, HARS2, HAUS2, HAUS5, HAX1, HCST, HDLBP, HEATR5A,
HEATR5B, HEBP2, HELB, HELLS, HELQ, HEMK1, HEXA-AS1, HIBADH, HIF1AN, HIGD2A, HIGD2B, HILPDA, HMBS, HNRNPA1, HNRNPA1L2, HNRNPA3, HNRNPH1, HNRNPH3, HNRNPUL1, HROB, HSD17B11, HSDL2, HSF1, HSF2BP, HSPA5,
HSPBAP1, HYCC2, IBA57, IDH3A, IFI30, IFIH1, IFNAR1, IFT122, IFT46, IFT56, IFT88, IGHMBP2, IKZF5, IL18, IL21R, ILF3, INPP4A, INPP5E, INTS1, INTS12, INTS5, INTS7, IPO11, IRAG1-AS1, IRAK4,
IREB2, IRF1, ISG15, ITFG1, ITGA6, ITGAL, ITPA, ITSN2, JDP2, JMJD7, JMJD7-PLA2G4B, JPX, KAT2B, KAT7, KBTBD4, KBTBD6, KBTBD7, KCNJ2, KCTD5, KDM1B, KDM4A, KDM5A, KDM5C, KHSRP, KIAA0319L,
KIAA1586, KIF11, KIF15, KIF18A, KIF2C, KIF4A, KLC1, KLHL12, KLHL20, KLHL6, KLHL7, KNL1, KPNA5, KPNB1, KPTN, KRR1, KRT10-AS1, KXD1, LAGE3, LAIR1, LARS1, LARS2, LAS1L, LATS2, LCMT1,
LDLRAD3, LEKR1, LEO1, LEPROTL1, LETMD1, LIG4, LIMK2, LIN7C, LIPT1, LMNB2, LNP1, LOC100128788, LOC100130581, LOC100131067, LOC100271836, LOC100287015, LOC100288069, LOC100288846, LOC100289495, LOC100499484, LOC100505549, LOC100505681, LOC100505826, LOC100505894, LOC100506428,
LOC100506776, LOC100506930, LOC100506963, LOC100507053, LOC100507086, LOC100507266, LOC100507501, LOC100616668, LOC144486, LOC145783, LOC149086, LOC150776, LOC253039, LOC257396, LOC283481, LOC284385, LOC284408, LOC286467, LOC339803, LOC375190, LOC400752, LOC401397, LOC401588, LOC439949, LOC440288,
LOC641298, LOC644656, LOC645431, LOC647979, LOC648691, LOC728558, LOC728739, LOC728752, LOC729966, LOC92249, LONP2, LRCH3, LRG1, LRIG2, LRPPRC, LRRC40, LRRC47, LRRC57, LRRC8B, LRRIQ3, LSP1, LTBR, LTN1, LUC7L3, LXN,
LYAR, LYRM7, MACROD1, MAD2L1, MAD2L1BP, MADD, MAK16, MAP2K1, MAP3K7, MAPK1, MAPK8IP3, MAPKBP1, MARCHF3, MASTL, MAT2B, MBIP, MCCC2, MCM8, MCPH1, MCRS1, MDH2, MDK, MDP1, MECR, MED1,
MED18, MED21, MED23, MED30, MED31, MED4, MED8, METAP2, METTL14, METTL15, METTL16, METTL18, METTL21A, METTL25, METTL6, MFAP1, MFN1, MINDY2, MIOS, MIR1292, MIR1304, MIR23A, MIR3124, MIR3143, MIR3175,
MIR320A, MIR4453, MIR609, MIR658, MIS18A, MLXIP, MMP14, MMS22L, MMUT, MOSPD1, MPHOSPH10, MPHOSPH6, MPLKIP, MPV17, MRC2, MRE11, MRM3, MRPL21, MRPL22, MRPL27, MRPL28, MRPL30, MRPL32, MRPL33, MRPL37,
MRPL39, MRPL44, MRPL52, MRPL55, MRPL58, MRPS10, MRPS18A, MRPS26, MRPS27, MRPS31, MRPS35, MRPS9, MSL2, MTERF1, MTFMT, MTG2, MTHFD1, MTHFD2L, MTMR12, MTRFR, MVP, MXD1, MXI1, MYBBP1A, MYL12B,
MYO10, N4BP2, NAA35, NABP2, NAGK, NAMPT, NAP1L4, NBAS, NBEAL2, NCAPG, NCBP3, NCK1, NCKAP1L, NCSTN, NDE1, NDOR1, NDUFA11, NDUFA13, NDUFA9, NDUFAF1, NDUFAF2, NDUFAF6, NDUFAF7, NDUFB10, NDUFB3,
NDUFB6, NDUFB8, NDUFS3, NDUFS6, NDUFV3, NECAP2, NEK10, NEK9, NELFA, NELFCD, NEMF, NEU3, NEURL2, NF2, NFAT5, NFE2L1, NGRN, NHLRC2, NHLRC3, NICN1, NIPSNAP3B, NISCH, NKTR, NOC3L, NOD1,
NOL10, NOL11, NOL6, NOL8, NOLC1, NOM1, NOP10, NOP14, NOP53, NOP58, NOPCHAP1, NOSIP, NPC1, NPLOC4, NR1H2, NRDC, NSMCE1, NSMCE2, NSMCE3, NSRP1, NSUN3, NSUN6, NT5M, NUDT13, NUDT9,
NUF2, NUFIP1, NUP107, NUP133, NUP155, NUP210L, NUP85, NUSAP1, NVL, NXF3, NXT1, OFD1, OGA, OLA1, ORC3, ORC5, ORMDL1, ORMDL2, OSBPL7, OSCAR, OTUD4, PAICS, PALB2, PANK3, PAPOLA,
PARK7, PARN, PARP1, PATL1, PCIF1, PCMTD1, PCNA-AS1, PCYT1A, PDCD6, PDCL3, PDHA1, PDHB, PDIA3, PDS5B, PDZD11, PEMT, PFDN1, PGAM5, PGAP3, PGGT1B, PGM2, PHF14, PHF6, PHIP, PI4K2B,
PI4KA, PI4KB, PIAS2, PICK1, PIGK, PIGL, PIH1D1, PIKFYVE, PKMYT1, PLCB2, PLGRKT, PLPBP, PLPPR3, PLRG1, PLS1, PLSCR3, PMM2, PMS2, PMS2P3, PNPLA6, POC5, POFUT1, POFUT3, POGLUT1, POLA2,
POLD4, POLDIP2, POLDIP3, POLE2, POLE4, POLR1C, POLR1E, POLR1F, POLR1H, POLR2B, POLR2C, POLR2L, POLR2M, POLR3C, POLR3D, POLR3GL, POP5, POR, PPCS, PPHLN1, PPIE, PPM1D, PPM1G, PPP1R13L, PPP1R2,
PPP2R2A, PPP2R3C, PPP3CC, PPP4R2, PPP4R3A, PRAME, PRDM1, PRDM10-DT, PRDM15, PRDX4, PREP, PRKAB2, PRKCB, PRMT2, PRMT7, PRORSD1P, PRPF4, PRR13, PRTN3, PSAT1, PSD4, PSMA2, PSMB6, PSMC1, PSMC5,
PSMD3, PSMD4, PSMD5, PSMD6, PSMD9, PSME3, PSME3IP1, PSMG1, PSMG3-AS1, PTAR1, PTDSS2, PTGES3, PTPN1, PTRH2, PTX3, PUF60, PURB, PWP1, PXK, PYCR2, QRICH1, QRSL1, RAB18, RAB1A, RAB33B,
RABEPK, RABGAP1, RAD51C, RAF1, RANBP2, RANBP6, RANGAP1, RARS1, RARS2, RB1, RBAK, RBAK-RBAKDN, RBIS, RBM19, RBM23, RBM34, RBM4, RCC2, RETSAT, REV3L, RFC4, RGS1, RGS16, RGS2, RIGI,
RILP, RINL, RIOK1, RMDN3, RMND1, RNASE2, RNASEH1-DT, RNF141, RNF144B, RNF167, RNF26, RNFT1, RNGTT, RNMT, RNPC3, RNU11, RPA2, RPAP1, RPAP2, RPF2, RPGR, RPIA, RPL39, RPLP1, RPRD1A,
RPS10, RPS10-NUDT3, RPS26, RPS27L, RPS6KA5, RPS6KB1, RRM2B, RRN3, RRP1B, RRP7BP, RRP8, RTCA, RTRAF, RUVBL1, RWDD1, RWDD2A, S100A12, SAAL1, SAP18, SAP30BP, SAR1B, SART1, SASH3, SASS6, SC5D,
SCAF1, SCAMP3, SCARB2, SCFD2, SCO1, SDAD1, SDF2L1, SDHAF1, SDHC, SDSL, SEC22A, SEC22B, SEC23A, SECISBP2, SECISBP2L, SELENOI, SENP2, SEPTIN7P2, SERTAD2, SETDB1, SF3B1, SF3B3, SFT2D1, SGO1, SH3BGR,
SH3GL1, SHLD1, SIKE1, SKA1, SKP1, SLC20A1, SLC25A16, SLC25A33, SLC29A2, SLC30A6, SLC35A3, SLC35B3, SLC38A10, SLC38A6, SLC39A9, SLC50A1, SLC52A2, SLC5A6, SLC71A3P, SLC7A6, SLC7A6OS, SLC9B1, SLCO4C1, SLIRP, SLTM,
SLX9, SMCHD1, SMDT1, SMIM13, SMIM26, SMS, SMURF2, SMYD2, SNAPC1, SNHG32, SNIP1, SNORA40, SNORD15B, SNORD49B, SNRK, SNRNP40, SNRPA1, SNRPB2, SNX11, SNX14, SNX3, SOCS4, SP110, SPAST, SPATC1,
SPCS2, SPIDR, SPIN2B, SPNS1, SPP1, SPRYD3, SPRYD7, SPTLC1, SPTY2D1, SQOR, SRBD1, SREK1IP1, SRFBP1, SRP14, SRP19, SRP68, SRPK1, SRSF10, SRSF11, SS18, SSX2IP, ST7-OT4, ST8SIA4, STAG1, STAG3L4,
STARD3NL, STAT2, STAT6, STIL, STK4, STMP1, STRAP, STRN3, STX18, STXBP4, STYXL1, SUCLA2, SUCNR1, SUMF2, SUMO1, SUMO1P1, SUOX, SUPT3H, SUPT5H, SUPV3L1, SVIP, SYAP1, SYNGR2, SYNRG, TACO1,
TAF11, TAF13, TAF1B, TAF2, TAF5, TAF6L, TAOK3, TARS2, TATDN3, TBC1D10C, TBC1D13, TBC1D19, TBC1D20, TBC1D7, TBCE, TCAIM, TCEA1, TCERG1, TCTN1, TECPR2, TECR, TENT4B, TESMIN, TFAM, TFIP11,
THAP9, THOC2, THOC5, THRAP3, THSD1P1, TIMM10, TIMP1, TK1, TLE4, TLR9, TMA7, TMED7, TMED7-TICAM2, TMEM101, TMEM106B, TMEM126A, TMEM131, TMEM135, TMEM143, TMEM161B, TMEM170A, TMEM183A, TMEM183BP, TMEM184C, TMEM203,
TMEM267, TMEM35B, TMEM39A, TMEM41B, TMEM50B, TMEM60, TMEM65, TMEM70, TMEM9B, TMUB2, TOMM34, TOMM7, TOP3B, TOPBP1, TOPORS, TOR1A, TOR1AIP2, TOR1B, TP53BP2, TPST2, TRAF6, TRAIP, TRAM2, TRAPPC2, TRAPPC8,
TREM1, TRIAP1, TRIM21, TRIM37, TRIM38, TRIP4, TRMT10C, TRMT5, TRMT61B, TRNAU1AP, TRPC4AP, TSC22D4, TSEN15, TSG101, TSLIG3B, TSR3, TTC1, TTC14, TTC21B, TTC27, TTC3, TTC32, TTC4, TTI1, TTPAL,
TWF2, TXLNB, TXLNG, TXNDC11, TXNL1, UBA1, UBA52, UBA6, UBAP1, UBAP2, UBE2C, UBE2D2, UBE2D4, UBE2E1, UBE2E3, UBE2G1, UBE2T, UBE2V1, UBE3A, UBE4A, UBOX5, UBR7, UBXN1, UBXN2B, UEVLD,
UHRF2, UNC45A, UPF1, UQCRFS1, UQCRQ, URGCP, URM1, USE1, USO1, USP15, USP21, USP25, USP45, USP46, USP48, USP53, USP8, USPL1, UTP11, UTP14A, UTP15, UTP25, UTP6, UXS1, VAMP3,
VBP1, VCPKMT, VEZT, VMA21, VMP1, VPS11, VPS37B, VTA1, VTI1A, WARS2, WAS, WASHC5, WASL, WBP11, WBP1L, WDFY1, WDHD1, WDR31, WDR48, WDR5B, WDR7, WDR89, WDSUB1, WIPF2, WIPI2,
XRCC5, XRRA1, YAE1, YBEY, YIPF3, YJU2, YKT6, ZBED5, ZBED8, ZBTB3, ZBTB49, ZBTB6, ZC3H7B, ZC3HC1, ZCCHC4, ZCCHC7, ZCCHC9, ZCRB1, ZDHHC17, ZDHHC24, ZDHHC6, ZFAT, ZFYVE27, ZKSCAN8, ZMPSTE24,
ZNF12, ZNF136, ZNF141, ZNF174, ZNF18, ZNF180, ZNF182, ZNF212, ZNF221, ZNF224, ZNF230, ZNF233, ZNF25, ZNF251, ZNF266, ZNF281, ZNF285, ZNF292, ZNF331, ZNF333, ZNF37A, ZNF382, ZNF398, ZNF408, ZNF41,
ZNF426, ZNF441, ZNF443, ZNF445, ZNF451, ZNF461, ZNF493, ZNF501, ZNF510, ZNF512, ZNF517, ZNF529, ZNF530, ZNF540, ZNF546, ZNF559-ZNF177, ZNF562, ZNF566, ZNF573, ZNF585A, ZNF586, ZNF614, ZNF619, ZNF621, ZNF628,
ZNF674, ZNF677, ZNF684, ZNF70, ZNF707, ZNF714, ZNF765, ZNF767P, ZNF770, ZNF771, ZNF772, ZNF773, ZNF783, ZNF785, ZNF791, ZNF799, ZNF805, ZNF813, ZNF843, ZNF845, ZNF846, ZNF875, ZNF91, ZNF92, ZNHIT3,
ZNHIT6, ZRANB3, ZRSR2, ZSCAN23, ZSCAN30, ZSCAN9, ZSWIM1, ZSWIM6, ZSWIM7

Gene list: POLR2AphosphoS5 HL-60 hg19
